Gene list: CDX2 21402776 ChIP-Seq INTESTINAL-VILLUS Mouse
Species: Mus musculus
Database: Enrichr library ChEA 2022
Study: PMID:21402776
Set type: target genes near binding peaks of a transcription factor in ChIP experiments
Resource: https://maayanlab.cloud/chea3/

Genes (1514):
Tnp1, Nsl1, Appl2, Fmo2, Vwc2, Lyg2, Fam174a, Ephx1, Pnpt1, Creb1, Rev3l, Slc30a1, Degs1, Mdm2, Cmpk2, Lrrc20, Als2, Il17a, Tom1l2, Wnt5a, Fzd7, Gosr1, Bag2, Ctnna3, Btg2,
Tagln2, Fam117b, Cps1, Syt1, Dram1, Gtf3c6, Ttll4, Agfg1, Ubxn4, Fgf10, Ptprn2, Lrig3, Tmem198, Myf6, Ppip5k2, Lrrc3, Slc22a5, Oprk1, Atp1b1, Prkd1, Crispld1, Fhl2, Tspyl4, Angptl1, Ndufa10,
Krtap4-6, Drc8, Psmg4, Cep68, Kcne4, Gls, Aff3, Gopc, Aig1, Kcnj12, Cxcr1, Eif2d, Tmem185b, Slc16a14, Des, Arid4a, Hddc2, Depdc1b, Dnm3, Nt5dc1, Rhobtb1, Pcbp3, Pld5, Fmn2, Nme7,
Atp2b4, Slc19a2, Rpe, Lpgat1, Kcnip1, Pogk, Plagl1, Cd247, Ptpn18, Nln, Ptma, Inpp4a, Cab39, Pcdh15, Asb18, Fbxo5, Ankmy1, Ltv1, Ihh, Rab21, Rapgef6, Il10, Dst, Map3k5, Stradb,
Sgk3, Ddc, Acmsd, Hacl2, Dicer1, Sdr9c7, Dnpep, Dhx9, Dytn, Aldh9a1, Atg9a, Lims1, Tmco1, Eef1b2, Nt5dc3, Serpinb5, Elk4, Usp44, Mark1, Rtn4, Tbc1d15, Golt1a, Map2k3, Dna2, Scyl3,
Prep, Aim2, Pign, Slc45a3, Spred2, Qtgal, Ncf2, Eea1, Tbx19, Serpinb11, Speg, Mprip, Tpr, Ildr2, Tcea1, Armc9, Stk25, Stk36, Kpnb1, Cdh19, Vangl2, Myh10, Prdx6, Ikbke, Gpr55,
Tmem81, Xpr1, Ugt1a1, Ccdc88a, Rgs20, Pex3, Slco5a1, Mlph, Slc1a4, Sp110, Ankrd23, Scml4, Dnmt3l, Hs3st5, Zbtb2, Abhd15, Susd4, Odc1, Cd48, Erlec1, Tmem182, Gin1, Tmem183a, Sgpl1, Mmd,
Ube2f, Neurl3, Cited2, Zmiz2, Cspp1, Sele, Gpr35, Ddx59, Ngef, Msrb3, Tcf21, Nr5a2, Gas7, Myb, Plekhm3, Fbxo33, Kcnc2, Gsta3, Atp2b1, R3hdm2, Ros1, Msc, Plekhb2, Rnf2, Rab32,
Agpat3, Slc19a3, Pkib, Fyn, Il24, Zbtb24, Dsel, Akap1, Lypd1, Smpdl3a, Rrp1, Myog, Mettl13, Scly, Lct, Pdcl3, Pwp1, Arpc2, Adat2, Usf1, Lin28b, Htr2b, Tlx3, Ccdc93, Lypla1,
Pdss2, Igfbp2, Tram1, Col9a1, Eml6, Bcs1l, Sfi1, Zfyve26, Vpreb3, Lrrfip1, Gpr45, Nkain2, Cyfip2, Reep6, Nhlh1, Ptpn7, Myh3, Slc6a4, Cd164, Mrpl30, Pikfyve, Terf1, Stat1, Kif1a, Fam78b,
Rassf5, Ncoa7, Nt5m, Plekhg1, Slc40a1, Rrp15, Trappc10, Ly96, Grik2, Klf7, Plcd4, Hk1, Arhgap30, Sctr, Rnf144a, Npl, Ctdsp1, Slc26a9, Usp37, Ramp1, Satb2, Tgfbrap1, Ipcef1, Srgap2, Cct2,
C1ql2, Ube2t, Foxd1, Mdm4, Gabrp, Farsb, Rnf217, Tlr5, Kctd18, Stk17b, Col4a4, Slc9a2, Lin7a, Ormdl1, Cflar, Tmem70, Sft2d2, Serinc5, Gtf3c3, F13b, Sesn1, Grip1, Tm4sf20, Ddt, Klhl30,
Vash1, Tns1, Ppp2r5a, Slc30a10, Sccpdh, Pigr, Upb1, Cfc1, Il22ra2, Farp2, Dock4, Lad1, Pid1, Prex2, Irf1, Pax3, Efhd1, St18, Actr10, Nxph4, Stx6, Il1rl1, Tmem220, Cxcr2, Unc80,
Hsf2, Prg4, Slamf1, Apobec4, Ric8b, Vstm2a, Npffr1, Hdac2, Ubtd2, Nus1, Wfikkn2, Cfhr1, Abca12, Soat1, Rnf152, Sntg1, Serpinc1, Ankrd24, Myoc, Sumo1, Synrg, Psen2, Pcnt, Dusp23, Ivns1abp,
Fgf18, Lamc2, Mixl1, Chit1, Camk2b, Glb1l, Hspe1, Ilkap, Sphkap, Hoxb1, Ern1, Adora2a, Cdh9, Lancl1, Aspm, Cnnm4, Nmur2, Helb, Tmem177, Pln, Epha4, Slc67a2, Akap10, Ankrd45, Tor3a,
Pex19, Kdm6b, Efhc1, Slc16a7, Cdc73, Dennd1b, Fbxo30, Rpl31, Optc, Rgs8, Gtpbp4, Pou2f1, Actr2, Ing5, Foxi1, Tmem169, Gpr161, Txndc9, Zranb3, Cabin1, Hcfc2, Cand1, Kcnj16, Wsb1, Plxdc1,
Tfam, Ndufs1, Fbxw11, Inpp5d, Adipor1, Hebp2, Tmcc2, Myo1d, Spic, Tnni1, Boll, Atf3, Lbr, Dbi, Larp1, Mical1, Mpz, Bend3, Lemd1, Creg1, Adamts2, Lrp1, Adora2b, Prlh, Lrrn2,
Il9r, Sec16b, Syt2, Npbwr1, Ptprc, Fam20b, Dcaf8, Ypel2, Daam1, Pmp22, Stk11ip, Pard3b, Rnf25, Mpzl1, Ppil3, Ddx18, Ascl1, Fmod, Ntsr2, Cdk18, Abca13, Gja1, Esr1, Crp, Ube2w,
Tmem132e, Med13, Gpr52, Igf1, Acbd6, Tex2, Casp8, Lamc1, Adora1, Smg7, Zbed6, Plcl1, Stat4, Pipox, Lcp2, Ptpn4, Tacr2, Ddit4, Fuca2, Prf1, Kif21b, Eif5b, Rin3, Tgfb2, Rgs7,
Slamf8, Bzw1, Gpr37l1, Neurog3, Ica1l, Slc5a8, Lhx4, Ppp1r12a, Rufy4, Wasf1, Gli2, Slc35f5, Ankfy1, Chi3l1, Elf3, Phlda3, Lta4h, Xkr9, Slc35d3, Itpkb, Arhgap18, Txlnb, Pdcd1, Kcnmb4, Trpm2,
Zmynd11, Zc3h12d, Thoc5, Il1r1, Col19a1, Usp15, Prkca, Rfx4, Tab2, Col5a2, F5, Ptpn14, Ndufa12, Tmtc3, Pth2r, Rnpep, Klhl20, Dtl, Cd84, Slc22a16, Lrrc10, Ccdc6, Stxbp5, Inhbb, Arhgef4,
Fmo4, Cdh7, Tmem100, Adamts14, Sycp3, Tle6, Rel, Ifngr1, Fcamr, Tmem163, Nhej1, Fn1, Myct1, Cd244a, Rnasel, Ccdc88c, Gnptab, Tram2, Tmem14a, Pkhd1, Cdk1, Cenpv, Pik3c2b, Qsox1, Fig4,
Astn1, Shprh, Wdr64, Hnrnph1, L3mbtl3, Rfx6, Nmnat2, Camk1g, Ppm1h, Olig3, Rgl1, Cep350, Heca, Atoh7, Arrdc3, Akap7, Dcaf4, Imp4, Sh3bp4, Fam184a, Mtrf1l, Asb1, Vps4b, Tnr, Kcnmb1,
Bard1, Sf3b5, Galnt4, Mrps14, Grb10, Pofut2, Cntrob, Rgs1, Cd55, Cryga, Tiprl, Smyd3, Myo1b, Sim1, Tnfrsf11a, Txnrd1, Cenpo, Timp3, Kcnq5, Cxcr4, Gnaz, Tmem37, Dnajb12, Lrrtm3, Kcnj13,
Perp, Asf1a, Aox1, Il20ra, Osbp2, Hace1, Dcn, Rd3, Ntn1, Dpt, Fmo3, E2f6, Hnrnpu, Gabrb2, Psmd1, Phlpp1, Grm1, Ints7, Slamf7, Oit3, Serpinb12, Hes6, Steap3, Serpinb13, Cenpf,
Rabgap1l, Esrrg, Hmcn1, Fzd5, Ppp1r15b, Esrrb, Crygb, Tsga10, Cul3, Dis3l2, Lif, Stox1, Tns3, Ppp1r12b, Per2, Scg2, Ptprn, Amdhd1, Gdap1, Jph1, Rnf146, Bend6, Polr3b, Pum2, Cabp7,
Tfb2m, Mgst3, Zbtb37, Ift54, Atl1, Rbbp5, Pi15, Tmem26, Itk, Spmap2, Eid3, Parp1, Traf3ip3, Metap2, Rgs13, Mgat5b, Ifng, Nucks1, Ptprq, Tuba4a, Acbd3, Raph1, Mgat4a, Zc3h14, Kif14,
Cry1, Chst3, Gmppa, Atic, Fbxo7, Plxnc1, Prkag3, Nodal, Tsn, Slc36a1, Lama2, Neu2, Cnksr3, Cdk15, Pex13, Tob1, Rps27a, Uap1, Tmem63a, Atp2a3, Rap1b, Actr3, Grap, Srebf1, Insig2,
Tbk1, Aff4, Timm17a, Capn8, Dcaf6, Mybpc1, Sell, Ankrd44, Wdr26, Nenf, Gprc6a, Srp9, Pawr, Fcer1g, Ralb, Tnfsf4, Rhbdd1, Asnsd1, Trdn, Cntn2, Cadps, Pde7b, Kifap3, Atg4b, Pah,
Rab3ip, Otos, Saxo6, Rasal2, Tmem92, Llph, Slc13a2, Chst10, Dyrk3, Map4k4, Nrbf2, Tsen15, Chga, Spats2l, Popdc3, Kdsr, Atp10b, Yeats4, Themis, Pm20d1, Col3a1, Sos2, Ccnt2, Tspan15, Itln1,
Kcnb2, Dip2a, Hsd17b6, Carf, Avpr1b, Cdc42se2, Hibch, Pou3f3, Enc1, Eya4, Il1r2, Lmbrd1, Mogat1, Cnih3, Ddx1, Rabif, Lmx1a, Pemt, Cryba2, Vezf1, Cdc40, Cdc42ep4, Mrpl15, Fam162b, Exo1,
Bicc1, Olfml2b, Rps6kc1, Nuf2, Kcnh1, Tmeff2, Bpnt1, Baz2a, Rbm44, Arl4c, Ptgs2, Anapc16, Snrpe, Actr1b, Alkbh5, Kif26b, Ftcd, Spata17, Creg2, Vta1, Ppil4, Gulp1, Dusp12, Qrsl1, Avpr1a,
Lgr6, Pnkd, Suz12, Cops8, Pank3, Pigc, Adcy1, Mcm3, Slc16a10, Herc4, Col10a1, Stau2, Sf3b1, Dse, Slc2a12, Nf2, Dnajb2, Cdk17, Gria1, Npas2, Bmpr2, Rassf9, Pla2g12b, Cpsf6, Nfasc,
Tet1, Hsd11b1, Actn1, Pkp1, Usp32, Rpl7, Bcr, Rcor3, Rgs5, Dusp6, Hbs1l, Traf3ip2, Ankar, Spag9, Tmem200a, Fev, Tcp11l2, Glipr1l1, Ddr2, Rnpepl1, Tnn, Nr1h4, Galnt10, Ankrd48, Col6a2,
Nppc, Nhsl1, Lhx9, Pex7, Clint1, Il22, Abi2, Gng7, Lrriq1, Wdr12, Prox1, Nos1ap, Tbpl1, Nmbr, Med23, Cox5b, Rc3h1, Sgcd, B3galt2, Sned1, Ccl20, Irs1, Cnot2, Trpa1, Atf6,
Ube2g2, Atxn1, Tmtc2, Nup88, Lrp11, Arid5a, Vgll2, Mff, Lamb3, Mcm9, Pam, Clasp1, Sgk1, Gorab, Kcnk2, Vezt, Rxrg, Tor1aip2, Ppfia4, Ogdh, Gpr6, Elk3, Trhde, Nup107, Trip12,
Ust, Otx1, Slc4a3, Cyp20a1, Rnf149, Ppfia2, Col6a1, Zap70, Apcs, Lyg1, Hlf, Pdxk, Nsg2, Fbxo36, Ptprb, Fam163a, Lama4, Cpa6, Serpine2, Socs2, Cyb5r1, Sertad4, Heatr5a, Zfand2b, Csrp2,
Bivm, Tmx1, Ctla4, Rgs2, Ano4, Mgat4c, Cradd, Shisa4, Mypn, Ppp1r7, Rims1, Hjurp, Dhrs7c, Popdc1, Hs1bp3, Anks1b, Prdm1, Reps1, Chst11, Nmur1, Clk1, Mdh1b, Copa, Mycn, Iqgap2,
Chrng, Chpt1, Gbx2, Cep290, Dner, Sema4c, Wdfy1, Msi2, Resp18, Zcchc2, Atxn7l1, Mybph, Limk2, Stc2, Serpinb10, Nbeal1, Ppox, Ugp2, Cfh, Kcnj10, Lonrf2, Gabra1, Sash1, Ppp1r14c, Mcm6,
Slc16a9, Aamp, Rev1, Pask, Arl1, Eya1, Tmcc3, Foxo3, Ctse, Nab1, Adam19, Rb1cc1, Cdkl3, Wif1, Stx7, Ccdc59, Slc36a3, Fabp7, Tmem19, B4galnt2, Phlda1, Smyd2, Mrc2, Pigm, Crygc,
Prim2, Pcmtd1, Bod1, Fabp6, Aldh8a1, Nphs2, Kdm5b, Znrf3, Tlk2, Tdrd5, Glra1, Tnip1, Ccdc138, Kcnt2, Gpbar1, Cnih4, Adarb1, Pik3r6, Sh3rf3, Lgals9, Mael, Pde6d, S100b, Iyd, Cops7b,
Lyplal1, Cacybp, Wnt10a, Sp140, Ccar1, Wdr75, Hivep2, F11r, Lrrc52, Adra1b, Nedd1, Spp2, Sdccag8, Mybl1, Ier5, Xkr4, Alpi, Nudt4, Tor1aip1, Rfx8, Hhat, Prelp, Capn10, Vwc2l, Ap1s3,
Lyst, Pbx1, Fam135a, Bcl11a, Pfkfb2, Lgr5, Cyp27a1, Arid5b, Ascc3, B3gnt2, R3hdm1, Limd2, Nf1, Tnfsf18, Ndufb3, Dlk1, Batf3, Zdbf2, Ankzf1, Rab3gap1, Ugt1a9, Slamf6, Nav1, Nckap5, Gas2l3,
Dnmt3a, Greb1, Agxt, Vcpip1, Peli1, Pecr, Gcc2, Mreg, Kremen1, Rftn2, Uchl5, Chrnd, Phactr2, Slc41a2, Lhx1, Il18rap, Ykt6, Sertad2, Ptp4a1, Sirt1, Atg16l1, Fam168b, P4ha1, Nav3, Asgr1,
Ankrd39, Myt1l, Col23a1, Dact1, Upp1, Cnnm3, Igsf8, Zwint, Mrpl44, Zc3h11a, Cdk19, Atp6v1h, Cdca7l, Ahctf1, Rpl37a, Xrcc5, Adhfe1, Pgap1, Nr1i3, Traf5, Ogfrl1, Cadm3, Cd28, Uxs1, Thap4,
Vip, Hs3st3b1, Ccdc121, Smad5, Slc17a8, Wnt6, Fam13c, Acadl, Ush2a, Tmem17, Nms, Abcb6, Vsig8, Serpinb8, Ckap4, Ank3, Hsd17b7, Unc50, Ankfn1, Rab17, Sobp, Smap1, Rrs1, Rai1, Fam124b,
Tnrc6c, Phf3, Tpp2, Tnnt2, Cyth1, Tnfaip3, Ksr1, Ahi1, Nvl, Gal3st2, Lats1, Ncor1, Tpd52l1, Sox13, Edem3, Nek7, Cdc42bpa, Klhdc8a, Fmo1, Cr2, Obsl1, Apaf1, Fcgr2b, Ccdc150, Lax1,
Sgpp2, Fastkd2, E2f7, Grem2, Myl1, Hecw2, Fgd6, Rcsd1, Mitd1, Adcy10, Nuak2, Pla2g4a, Xcl1, Hsfy2, Hspd1, Idh1, Hmga2, Ercc5, Abl2, Fcrla, Dock10, Prdm4, Crygd, Kiss1, Syt14,
Pctp, Coq10b, Erbb4, Dstyk, Agap1, Smarcal1, Abcc3, Clvs2, Khdrbs2, Ndel1, Psap, Gpr25, Ugt1a5, Lactb2, Hal, Fbxo28, Tmem131, Casp14, Slc39a11, Mpp4, Fcrl6, Kmo, Ttc1, Trak2, Nuak1,
Fam72a, Il20, Samd3, Sox17, Tekt3, Poc1b, Stxbp6, Slc41a1, Cdh20, Cenpl, Epm2a, Eif4enif1, Gstt4, Ddo, Ptprk, Usp40, Phyhipl, Ptprg, Rp1, Mrps9, Uggt1, Trpm8, Jmjd1c, Slc35f1, Begain,
Chpf, Il18r1, Nr2c1, Cd46, Gpc1, Uck2, Hormad2, Vamp4, Slc11a1, Dpp10, Samd5, Lefty2, Sh3pxd2b, Il1rl2, Dnajc12, Crb1, Stk16, Apba3, Selp, Slc23a3, Cacna1e, Hs6st1, Ccdc28a, Thsd7b, Ncstn,
Lin9, Cnot8, Rab3gap2, Dusp10, Gigyf2, Slc29a3, Rspo3, Serinc1, B3gnt7, Celf5, Ferd3l, Arfgef1, Kctd3, Plxna2, Nr2e1, Aldh1l2, Prkch, Rap1gap2, En1, Ino80d, Pms1, Igsf9, Bclaf1, Lman2l, D2hgdh,
B4galt3, Mr1, Hpcal1, Plekha6, Fat2, Atp1a4, Slc9a4, Rps12, Nfyb, Echdc1, Spag16, Rnf145, Egln3, Sag, Cuedc1, Tbata, Hdac4, Arl4a, Tspan8, Cdh23, Mstn, Edar, Itm2c, Zmiz1, Osbpl8,
Ostm1, Pcp4l1, Marcks, Egr2, Glul, Atp6v1g3, Ipo9, Nrp2, Rassf3, Krr1, Prpsap2, Rock2, Cpm, Adam23, Il17f, Sp100, Bok, Unc5b, Arpc5, Bcl2, Rpf2, Syn3, Elac2, Etv1, Slc25a16,
Utrn, Mon2, Nif3l1, Fancl, Tbc1d30, Spata3, Gpa33, Nipal4, Ncoa2, Stx11, Espnl, Dgkd, Caps2, Ltbp2, Cnst, Reep3, Atg5, Paqr8, Crlf3, Fam178b, B3gat2, Rgs18, Lilrb4a, Casq1, Nek2,
Frk, Chml, Cpeb4, Spock2, Twist2, Pdc, Hdlbp, Moxd1, Rasl10a, Slc6a15, Inha, Ly9, Tom1l1, Mgat5, Etnk2, Icos, Mapkapk2, Dtymk, Serpinb2, Inpp1, Csrp1, Arhgap23, Tada1, Col4a3, Capn2,
Mthfd1l, Srgn, Fignl1, Gpatch2, Cd34, Pappa2, Osr1, Syne1, Ano7, Dars2, Ppm1e, Tmem9, Ccnyl1, Usp43, Cobl, Xpo1, Aftph, Tbc1d8, Il19, Snx3, Dlx4, Ugt1a10, Btg1, Glt8d2, Ralgps2,
Klhl12, Hey2, Lgsn, P4ha2, Stab2, Rab24, Vil1, Rgs4, Ranbp2, Gpr39, Marco, Serpinb7, Igfbp1, Susd2, Prrx1, Enpp3, Akt3, Oprm1, Cops5, Col18a1, Armc2, Hlx, Sec63, Pelp1, Neu4,
Sdk2, Hnf1b, Vma22, Mars2, Frs2, Akap12, Slco4c1, Cacna1s, Myh13, Ikzf2, Lmod1, Nop58, Lipt1, Bbs10, Utp20, Mpo, Ccdc85a, Slc19a1, Sulf1, Meis1, Cnga3, Enah, Eif4e2, Prdm14, Ube2d1,
Igfbp5, Tex14, Rab23, Dcbld1, Trib2, Vash2, Dyrk2, Rgs17, Srgap1, Ddx50, Rgs16, Ipmk, Tmbim1, Cacng1, Hint3, Arg1, Glrx2, Osgepl1, Slamf9, Angel2, Col13a1, Mfsd6, Pmch, Zbtb41, Fam20a,
Ecel1, Pcbd1, Cebpe, Meox2, Atp1a2, St8sia4, Myo18a, Rdh10, Nck2, Slc39a10, Tmpo, Enpp1, Cdk5r2, Gadd45b
